Organism: Mus musculus
Source: MSigDB 2026.2.Mm, GO biological process

Members (25):
Zcchc3, Mul1, Pqbp1, P2rx7, Camp, Riok3, Ifih1, Mavs, Oas1e, Rigi, Oas1a, Ifnb1, Sting1, Dhx9, Pde12, Zc3hav1, Oas1d, Npm1, Oas1h, Cgas, Nfkb1, Oas1c, Oas1f, Oas3, Tlr3

Set: GOBP_CELLULAR_RESPONSE_TO_DSRNA
cellular response to dsRNA
Exact source: GO:0071359
